TMED5 (Homo sapiens): relations recorded in curated interaction databases

TMED5 interacts with ATP13A3 (BioGRID) [PMID 33961781]; ATP2A3 (BioGRID) [PMID 33961781]; BRI3BP (BioGRID) [PMID 33961781]; CANX (BioGRID) [PMID 35271311]; CD70 (BioGRID) [PMID 33961781]; CDK5RAP3 (BioGRID) [PMID 33961781]; CHST8 (BioGRID) [PMID 33961781]; CLTA (BioGRID) [PMID 35271311]; COPA (BioGRID) [PMID 35271311]; COPB2 (BioGRID) [PMID 35271311]; COPE (BioGRID) [PMID 35271311]; CXCL9 (IntAct/BioGRID) [PMID 32296183]; DAD1 (BioGRID) [PMID 33961781]; DDRGK1 (BioGRID) [PMID 33961781]; EFNB2 (IntAct) [PMID 28904190]; EMC1 (BioGRID) [PMID 33961781]; EMC7 (BioGRID) [PMID 33961781]; FGFRL1 (BioGRID) [PMID 33961781]; FN1 (BioGRID) [PMID 33961781]; GOLGB1 (BioGRID) [PMID 33961781]; GPR182 (BioGRID) [PMID 33961781]; GPR45 (BioGRID) [PMID 33961781]; HERC5 (BioGRID) [PMID 33961781]; HOOK1 (BioGRID) [PMID 28718761]; KIF14 (BioGRID) [PMID 33961781].
TMED5 interacts with KLK15 (BioGRID) [PMID 33961781]; LHX1 (IntAct/BioGRID) [PMID 35140242]; LIPG (IntAct/BioGRID) [PMID 28514442, 33961781]; LMAN1 (IntAct) [PMID 22094269]; LNX1 (BioGRID) [PMID 29121065]; MAPT (IntAct) [PMID 35063084]; MYBBP1A (BioGRID) [PMID 35271311]; NFKBIL1 (BioGRID) [PMID 33961781]; NPC1 (BioGRID) [PMID 33144569]; NR2C2 (BioGRID) [PMID 30463901]; PDE2A (BioGRID) [PMID 33087821]; PEBP1 (IntAct/BioGRID) [PMID 31980649]; POTEI (BioGRID) [PMID 33961781]; PPP1R13B (BioGRID) [PMID 33961781]; PRC1 (BioGRID) [PMID 31586073]; PRMT6 (IntAct/BioGRID) [PMID 23455924]; PTP4A1 (BioGRID) [PMID 33961781]; RECQL4 (BioGRID) [PMID 29229926]; RNF13 (BioGRID) [PMID 33961781]; S1PR1 (BioGRID) [PMID 33961781]; SMPD2 (BioGRID) [PMID 33961781]; SREBF2 (BioGRID) [PMID 33961781]; TGOLN2 (BioGRID) [PMID 35696571]; THAP12 (BioGRID) [PMID 33961781]; TMED10 (BioGRID) [PMID 26186194, 33961781, 35271311].
TMED5 interacts with TMED2 (IntAct/BioGRID) [PMID 28514442, 33961781, 35271311]; TMED4 (BioGRID) [PMID 33961781]; TMED9 (BioGRID) [PMID 33961781]; TSC1 (BioGRID) [PMID 33961781]; TSC2 (BioGRID) [PMID 33961781]; VAPA (BioGRID) [PMID 35271311]; VIPR1 (BioGRID) [PMID 33961781]; VIRMA (BioGRID) [PMID 29507755]; YIPF5 (BioGRID) [PMID 35271311]; ZNF622 (BioGRID) [PMID 33961781].